Organism: Homo sapiens
Source: Harmonizome dataset GDSC Cell Line Gene Expression Profiles
Set type: cell line
Association: gene-cell line associations by differential expression of gene across cell lines
Measurement: gene expression by microarray

High expression (102):
- ANKRD17 (ankyrin repeat domain 17)
- PITPNB (phosphatidylinositol transfer protein beta)
- JADE2 (jade family PHD finger 2)
- DGCR11 (DiGeorge syndrome critical region gene 11)
- GRSF1 (G-rich RNA sequence binding factor 1)
- ZNF33B (zinc finger protein 33B)
- DHRS1 (dehydrogenase/reductase 1)
- TXNDC9 (thioredoxin domain containing 9)
- DUSP11 (dual specificity phosphatase 11)
- DST (dystonin)
- DGKA (diacylglycerol kinase alpha)
- TMEM9B (TMEM9 domain family member B)
- MAPK1 (mitogen-activated protein kinase 1)
- SLC31A2 (solute carrier family 31 member 2)
- PTHLH (parathyroid hormone like hormone)
- TRAF6 (TNF receptor associated factor 6)
- TLCD3A (TLC domain containing 3A)
- TP63 (tumor protein p63)
- FBXW2 (F-box and WD repeat domain containing 2)
- KRT1 (keratin 1)
- H2BC3 (H2B clustered histone 3)
- ASCC2 (activating signal cointegrator 1 complex subunit 2)
- MCC (MCC regulator of Wnt signaling pathway)
- LYRM4 (LYR motif containing 4)
- TNKS2 (tankyrase 2)
- GJB5 (gap junction protein beta 5)
- PPP4R1 (protein phosphatase 4 regulatory subunit 1)
- FST (follistatin)
- ADK (adenosine kinase)
- GSK3B (glycogen synthase kinase 3 beta)
- COL17A1 (collagen type XVII alpha 1 chain)
- FAT2 (FAT atypical cadherin 2)
- COL4A6 (collagen type IV alpha 6 chain)
- BCL2L2 (BCL2 like 2)
- SUPT16H (SPT16 homolog, facilitates chromatin remodeling subunit)
- GTF3C4 (general transcription factor IIIC subunit 4)
- S100A3 (S100 calcium binding protein A3)
- LRRC1 (leucine rich repeat containing 1)
- CLCA2 (chloride channel accessory 2)
- S100A12 (S100 calcium binding protein A12)
- KIFBP (kinesin family binding protein)
- CAB39 (calcium binding protein 39)
- SPRR1A (small proline rich protein 1A)
- CRKL (CRK like proto-oncogene, adaptor protein)
- UBE2L3 (ubiquitin conjugating enzyme E2 L3)
- XDH (xanthine dehydrogenase)
- CAMSAP2 (calmodulin regulated spectrin associated protein family member 2)
- ADSS2 (adenylosuccinate synthase 2)
- SLC2A9 (solute carrier family 2 member 9)
- MMP3 (matrix metallopeptidase 3)
- SLC16A1 (solute carrier family 16 member 1)
- CCN6 (cellular communication network factor 6)
- PRDM11 (PR/SET domain 11)
- KRT14 (keratin 14)
- SLC38A2 (solute carrier family 38 member 2)
- OXA1L (OXA1L mitochondrial inner membrane insertase)
- GLP2R (glucagon like peptide 2 receptor)
- TNF (tumor necrosis factor)
- CORO1C (coronin 1C)
- FBXO9 (F-box protein 9)
- CLEC4M (C-type lectin domain family 4 member M)
- KRT5 (keratin 5)
- CHEK2 (checkpoint kinase 2)
- F3 (coagulation factor III, tissue factor)
- AREL1 (apoptosis resistant E3 ubiquitin protein ligase 1)
- S100A7 (S100 calcium binding protein A7)
- KAT5 (lysine acetyltransferase 5)
- TRHR (thyrotropin releasing hormone receptor)
- RABEP1 (rabaptin, RAB GTPase binding effector protein 1)
- LPAR3 (lysophosphatidic acid receptor 3)
- SFRP5 (secreted frizzled related protein 5)
- IL24 (interleukin 24)
- SERPINB2 (serpin family B member 2)
- OLR1 (oxidized low density lipoprotein receptor 1)
- GPBP1L1 (GC-rich promoter binding protein 1 like 1)
- DUSP14 (dual specificity phosphatase 14)
- KIR2DL1 (killer cell immunoglobulin like receptor, two Ig domains and long cytoplasmic tail 1)
- MPZL1 (myelin protein zero like 1)
- ATP10D (ATPase phospholipid transporting 10D (putative))
- GJB3 (gap junction protein beta 3)
- RIPK1 (receptor interacting serine/threonine kinase 1)
- MMS19 (MMS19 cytosolic iron-sulfur assembly component)
- AP4S1 (adaptor related protein complex 4 subunit sigma 1)
- STX6 (syntaxin 6)
- FJX1 (four-jointed box kinase 1)
- S100A8 (S100 calcium binding protein A8)
- GTF2H1 (general transcription factor IIH subunit 1)
- SRSF5 (serine and arginine rich splicing factor 5)
- RASAL2 (RAS protein activator like 2)
- FEZ1 (fasciculation and elongation protein zeta 1)
- DDX50 (DExD-box helicase 50)
- RASGRF1 (Ras protein specific guanine nucleotide releasing factor 1)
- TLL2 (tolloid like 2)
- MOB3B (MOB kinase activator 3B)
- BCL2L13 (BCL2 like 13)
- PCYT1A (phosphate cytidylyltransferase 1A, choline)
- FUT5 (fucosyltransferase 5)
- PPP3CB (protein phosphatase 3 catalytic subunit beta)
- PEX26 (peroxisomal biogenesis factor 26)
- RBM12 (RNA binding motif protein 12)
- SPRR1B (small proline rich protein 1B)
- PSME4 (proteasome activator subunit 4)

Low expression (200):
MRPL9, TAOK2, COG4, FBXO31, PTPN18, PPP2R5D, NACC1, DIAPH2, OGG1, SLC1A7, SGCE, ALAS1, BICRAL, NECAB3, CALR, ITGA10, DPY19L1P1, RBM38, MTERF4, ID2, NBEA, MEA1, NT5M, PODXL2, TADA3,
CYFIP2, ST8SIA3, CDH8, REPIN1, SPPL2B, YIPF3, AOC2, BCKDHA, SLC16A10, MRPS10, PRR4, ADRA1D, ATF7, TFAP2B, CRAT, NARS1, THAP11, APC2, PMCHL1, KCTD2, OR1D2, ZNF668, AR, MCF2L, VPS4A,
RGS5, CSNK1G2, MS4A2, ZNF253, HOXA6, GABRA2, ZNF331, ZNF696, NPHP1, ZDHHC11, HLA-DMA, KLK3, MGAT4A, ANGPT1, ERCC4, LAIR1, SYT11, INSL5, ZNF573, PDPR, ACD, PPCDC, CXXC1, SLC17A5, SOX12,
TTC9, HP, SLC35A1, VGLL4, SCUBE3, PTH1R, ALDH8A1, MAD2L1BP, MINAR1, CCND3, FRS3, CLP1, ZFP30, GUSB, FFAR2, F2RL2, LY9, GDPD3, MVB12B, GATM, KMT2D, NUBP2, EVI2B, RPP25, MAN2A2,
SYCP2, LMAN2L, DIP2A, MRPS18A, RAD54L2, PTCD1, SETD5, EPHB1, IMPG1, GORASP2, PEX1, BDNF, GSTA3, UBR2, PIP5K1C, SIRT6, CASP9, CDC5L, SLC12A9, NR4A1, SYNGR1, MUM1, ZNF137P, OSBPL7, CHI3L1,
PRKX, IL22, CECR7, OXTR, AMH, RNFT2, AIF1, CBX6, POLR1C, OLIG2, CUL7, DDX28, MGRN1, COQ8B, MLYCD, CORT, CD160, USP2, NPRL2, TNFRSF14, POLR1B, DNAL4, MED25, HACL2, FGF16,
MLC1, LMCD1, VAX2, MRPL16, NFYA, GTF3C1, CNNM3, TSPYL2, MAP9, SLC26A1, SH3BGR, SMAD6, CALCA, VPS33B, TATDN2, MAP3K3, ICA1, RNASE1, FLJ21369, CRMP1, STIM1, MYOC, BYSL, RRH, APBA2,
MARCKSL1, PCOLCE, INSL3, TBL2, CLDN10, UCP2, SLC35E1, TRRAP, SLC26A3, ATP6V0E2, PEG10, GPR3, TIMM44, AZGP1, SEC13, POLR2I, PPFIA3, KLHDC3, RHOBTB1, MTCH1, SLC22A17, FGF12, GAS2, DRD1, NOL12

Gene list: HSC-3
A immortal human tongue-derived cell line cell that has the characteristics: Human tongue squamous cell carcinoma cell line. HLA-A 2/24. TKG0484(Deposited from Tohoku Univ.). (Cell Line Ontology, CLO_0051569)
